Organism: Mus musculus
Source: Gene Ontology annotations
Aspect: biological process
Evidence codes: IDA direct assay; IMP mutant phenotype; ISO sequence orthology; ISS sequence or structural similarity

Genes annotated directly (7):
- Cacng4 (calcium channel, voltage-dependent, gamma subunit 4): involved in, IMP PMID:17880894; ISO
- Cnih2: involved in, IDA PMID:21172611; ISO
- Prrt1 (proline-rich transmembrane protein 1): involved in, IDA (has input Gria1) PMID:29490264; IMP PMID:31216424
- Gsg1l (GSG1-like): acts upstream of or within, ISO
- Cacng8 (calcium channel, voltage-dependent, gamma subunit 8): involved in, IDA PMID:21172611; IDA (has input Gria1) PMID:29490264; ISO
- Nlgn3 (neuroligin 3): involved in, IMP PMID:21808020
- Shisa9 (shisa family member 9): acts upstream of or within, IMP (occurs in hippocampal granule cell) PMID:24498314

Genes annotated directly: involved in, ISO (20):
Adam22 Adrm1 Grip1 Lgi1 Psmc1 Psmc2 Psmc3 Psmc4 Psmc5 Psmc6 Psmd1 Psmd11 Psmd12 Psmd13 Psmd14 Psmd2 Psmd3 Psmd7 Psmd8 Uchl5

Genes annotated directly: involved in, ISS; ISO (6):
- Mink1 (misshapen-like kinase 1 (zebrafish))
- Cnih3
- Cacng2 (calcium channel, voltage-dependent, gamma subunit 2)
- Cacng5 (calcium channel, voltage-dependent, gamma subunit 5)
- Cacng7 (calcium channel, voltage-dependent, gamma subunit 7)
- Cacng3 (calcium channel, voltage-dependent, gamma subunit 3)

Shown not to apply (1):
- Shisa7 (shisa family member 7): involved in, IDA PMID:31601770

Further genes annotated to more specific terms (2):
- Arc (activity regulated cytoskeletal-associated protein)
- Reln (reelin)

GO term: regulation of AMPA receptor activity
Any process that modulates the frequency, rate or extent of AMPA selective glutamate receptor activity.
Identifier: GO:2000311
Synonyms: regulation of alpha-amino-3-hydroxy-5-methyl-4-isoxazole propionate selective glutamate receptor activity
Parent terms: is a regulation of transmembrane transporter activity; is a regulation of neurotransmitter receptor activity
Child terms with annotated genes: positive regulation of AMPA receptor activity (7)
